Leucaena leucocephala: curated Gene Ontology annotations
Source: UniProt-GOA
Evidence codes: EXP inferred from experiment; IDA direct assay

cysteine-S-conjugate beta-lyase activity (molecular function, GO:0047804)
- A8CEI3 (Mimosinase, chloroplastic): enables, IDA PMID:26843166; enables, IDA (occurs in chloroplast) PMID:24351687

mimosinase activity (molecular function, GO:0050101)
- A8CEI3: enables, EXP PMID:26843166; enables, EXP PMID:24351687

pyridoxal phosphate binding (molecular function, GO:0030170)
- A8CEI3: enables, IDA PMID:24351687

chloroplast (cellular component, GO:0009507)
- A8CEI3: located in, IDA PMID:24351687
